Organism: Rattus norvegicus
Source: Gene Ontology annotations
Aspect: cellular component
Evidence codes: IBA biological aspect of ancestor; IDA direct assay; IEA electronic annotation; ISO sequence orthology; ISS sequence or structural similarity

Genes annotated directly (15):
- B3galt6 (Beta-1,3-galactosyltransferase 6): located in, IEA; ISO
- Glg1 (golgi glycoprotein 1): located in, IDA PMID:7768993
- Golga5 (golgin A5): located in, IDA PMID:12656988
- Gorasp2 (golgi reassembly stacking protein 2): located in, IDA PMID:10487747
- Gosr1 (golgi SNAP receptor complex member 1): is active in, IBA
- Hid1 (HID1 domain containing): is active in, IBA | located in, IEA; ISO
- Man2a1 (mannosidase, alpha, class 2A, member 1): located in, ISO
- Nucb2 (nucleobindin 2): located in, IDA PMID:11893086
- Pcsk5 (proprotein convertase subtilisin/kexin type 5): located in, IDA PMID:10906713
- RT1-CE16 (RT1 class I, locus CE16): located in, ISO
- St6gal1 (ST6 beta-galactoside alpha-2,6-sialyltransferase 1): located in, IDA PMID:12626411
- Tmem59 (transmembrane protein 59): located in, ISO
- Yipf1 (Yip1 domain family, member 1): located in, ISS; ISO
- Yipf2 (Yip1 domain family, member 2): located in, ISS; IEA; ISO
- Yipf6 (Yip1 domain family, member 6): located in, ISS; IEA; ISO

Further genes annotated to more specific terms (1):
St3gal1

GO term: Golgi medial cisterna
The middle Golgi cisterna (or cisternae).
Identifier: GO:0005797
Synonyms: Golgi apparatus medial cisterna
Parent terms: is a Golgi cisterna
Child terms with annotated genes: Golgi medial cisterna membrane (1)
